# Multiple Endocrine Neoplasia Type 2a

Organism: Homo sapiens
Source: DisGeNET, all sources
Class: Neoplastic Process

Score 0.3 or more (1):
- RET (ret proto-oncogene)

Score 0.1 to 0.3 (1):
- CALCA (calcitonin related polypeptide alpha)

Score below 0.1, mostly text-mined (67):
MEN1, NTRK1, RBP3, SDHD, GDNF, ITGB1, MT1A, PNMT, VHL, HNRNPA3P1, HNRNPA3, AR, SDHB, SLC16A1, TGM2, MCAT, MCPH1, ABO, AKT1, BRCA1, BRCA2, CEACAM5, CFTR, CGA, CHGA,
DBH, ACE, EGR1, EIF4G1, EPAS1, EPO, ESR1, FH, GC, GCG, GPT, NR3C1, HLA-H, HNRNPF, HP, MAZ, MBL2, MT2A, MT2P1, NF1, NPY, POMC, PRL, PTEN, RYK,
S100A12, SDHC, SLC6A2, SLC18A1, SLC18A2, TH, TP53, VEGFA, VGF, ZNF22, NCOA4, OSMR, SIN3A, SESN2, IL31RA, MIR885, MIR1225

UMLS: C0025268
